Organism: Gallus gallus
Source: Gene Ontology annotations
Aspect: biological process
Evidence codes: IEA electronic annotation

Genes annotated directly: involved in, IEA (5):
- CRTAM (cytotoxic and regulatory T-cell molecule)
- LAPTM5 (lysosomal protein transmembrane 5)
- PRKAR1A (protein kinase cAMP-dependent type I regulatory subunit alpha)
- RC3H1 (ring finger and CCCH-type domains 1)
- SCRIB (scribble planar cell polarity protein)

GO term: negative regulation of activated T cell proliferation
Any process that stops, prevents or reduces the rate or extent of activated T cell proliferation.
Identifier: GO:0046007
Synonyms: down regulation of activated T cell proliferation; down-regulation of activated T cell proliferation; downregulation of activated T cell proliferation; negative regulation of activated T lymphocyte proliferation; negative regulation of activated T-cell proliferation; negative regulation of activated T-lymphocyte proliferation
Parent terms: is a negative regulation of T cell proliferation; is a regulation of activated T cell proliferation
Regulates: negatively regulates activated T cell proliferation
